GO term: locomotion
Species: Rattus norvegicus
Database: Gene Ontology annotations
Description: Self-propelled movement of a cell or organism from one location to another.
Identifier: GO:0040011
Parent terms: is a biological_process
Child terms with annotated genes: locomotion involved in locomotory behavior (10); directional locomotion (4); swimming (1); taxis (316); multicellular organismal locomotion (5)
Aspect: biological process
Further genes annotated only to more specific terms: 335
Evidence codes: IBA biological aspect of ancestor; IEA electronic annotation; IMP mutant phenotype; ISO sequence orthology

Genes annotated directly (4):
- Hcrtr2 (hypocretin receptor 2): involved in, IEA; ISO
- Wdr1 (WD repeat domain 1): involved in, IBA
- Shank3 (SH3 and multiple ankyrin repeat domains 3): involved in, ISO
- Ar (androgen receptor): involved in, IMP PMID:28776866

Genes annotated directly: acts upstream of or within, ISO (14):
- Ccdc39 (coiled-coil domain 39 molecular ruler complex subunit)
- Slitrk1 (SLIT and NTRK-like family, member 1)
- Grin2a (glutamate ionotropic receptor NMDA type subunit 2A)
- Nefl (neurofilament light chain)
- Rogdi (rogdi atypical leucine zipper)
- Ip6k3 (inositol hexakisphosphate kinase 3)
- Atp1a3 (ATPase Na+/K+ transporting subunit alpha 3)
- Jph3 (junctophilin 3)
- Brinp2 (BMP/retinoic acid inducible neural specific 2)
- Psen1 (presenilin 1)
- Scn1b (sodium voltage-gated channel beta subunit 1)
- Psen2 (presenilin 2)
- Atp1a2 (ATPase Na+/K+ transporting subunit alpha 2)
- Atp2b2 (ATPase plasma membrane Ca2+ transporting 2)
